abnormal langerhans cell morphology
Mus musculus (genes given as human orthologs), Harmonizome dataset MPO Gene-Phenotype Associations

any structural anomaly of a stellate dendritic cell of myeloid origin, that appears clear on light microscopy and has a dark-staining, indented nucleus and characteristic inclusions (Birbeck granules) in the cytoplasm; Langerhans cells are found principally in the stratum spinosum of the epidermis, but they also occur in other stratified epithelia and have been identified in the lung, lymph nodes, spleen, and thymus (Mammalian Phenotype Ontology, MP_0008117)

Link: http://www.informatics.jax.org/searches/Phat.cgi?id=MP:0008117
Set type: phenotype
Association: gene-phenotype associations from phenotyping studies of knockout mice
Measurement: association by various assays depending on phenotype

Genes (10):
IL34, CSF1R, RUNX3, CSF1, CD207, AHR, TNFSF11, ITGB6, CLEC10A, TGFB1
